Transcription factor: Mef2c (myocyte enhancer factor 2C) (part 2 of 4)
Species: Mus musculus
Database: TFLink, small- and large-scale evidence

Targets, continued:
Cgnl1, Zfp644, Wnk4, Acsf3, Espn, Sh3glb2, Dync2h1, Arhgap12, Hspa8, Cers4, Zfp26, Slc25a13, Mpdz, Nutm2, Kctd9, Alg12, Tst, Actn2, Prrc2a, Tesmin, Slc9a4, Spata13, Tubgcp6, Pcdh17, Eme1,
Trim16, Inppl1, Atp1b3, Capzb, Dsp, Herc3, Shkbp1, Bnip3l, Cox17, Zfp948, Rbm3, Rbm46, Trabd, Dnajc21, Ogdhl, Timp2, Tlk2, Spef1l, Trim37, Polq, Zfp277, Madd, Stk3, Exph5, Lcp1,
Mical3, Hyou1, Mid2, Mkrn2, Zscan12, Tln1, Zscan30, Barhl1, Gpx4, Pgbd5, Fam120c, Dzip3, Carinh, Tbx5, Agtr1a, Erlec1, Or6c211, Ryk, Tspan31, Cox5b, Cped1, Fhip2a, Spata7, H2bc22, Lipa,
Trim47, Wiz, Ncaph2, Usp25, Herc2, Zfp865, Psmg1, Crot, Hoxb5, Rint1, Kif28, Hcls1, Pcdh8, Stac3, Brca2, 2610028H24Rik, Nsmce3, Epc2, Lgals3bp, Mrpl16, Pdia5, Hk3, Zfp207, Hint3, Spred1,
Slc25a16, Xbp1, Gstt3, Smg9, Amacr, Lhx6, Trim2, Sgpl1, Pstpip1, Mak16, Hk2, Cimap1b, Itga8, Dcaf7, 1810010H24Rik, Sult5a1, Prrg2, Abhd5, Armcx6, Pus10, Pik3r1, Nup93, Sv2b, Zbtb20, Med19,
AW146154, Ppp2r5c, Zfp82, Ibtk, Ccdc47, Dnaja1, Ddb1, Pank1, Bspry, Neurl2, Slc25a51, Bcar3, Scara5, Cfdp1, Tcf25, Cpne2, Il1rn, Grm2, Ipo11, Ccdc92, Ddx59, Dcp1b, Tmem176a, Il1rap, Smad4,
Elof1, Wdfy1, St6gal1, Rrm2b, Foxm1, Faiml, AA474408, Dbnl, Cdca2, Ift74, Cyhr1, Ap2a2, Ate1, Edar, Tbc1d13, Rom1, Alpk1, Ezh1, Ubr2, Ift20, Elmod1, Pop5, Zzz3, Nlgn1, Fam221a,
Clba1, Arfip2, Ttc3, Scgb3a2, Tchp, Panx2, Tex9, Hoxb8, Nsfl1c, Lrrk1, Col3a1, Has3, Ccdc77, Kctd16, Derl3, Rc3h1, Gla, Dcst1, Chpf, Porcn, Fblim1, Mrgpre, Nelfb, Sh3rf3, Phf21b,
Asb6, Jmjd4, Rec114, Bcdin3d, Rpl18, Epm2a, Slc10a3, Shisa9, Tcp11l2, Tmem98, Gsdme, Cyp24a1, Pa2g4, Foxj3, Mks1, Msl3, Psme3ip1, Calhm1, Enpp5, Spata2l, Ca13, Adgrd1, Sall2, Scnm1, Arhgef26,
Tmem123, Ndfip2, Tmem185b, Lrpap1, Cited4, Hepacam2, Ccser1, Bin3, Tada2a, Agfg1, Adamts10, Pbdc1, Ahcy, Slc30a2, Tut7, Camkk1, Cdk4, Bicc1, Phf10, Orm1, Rbm20, Lats2, Cldnd1, Il34, Lrig2,
Zfp985, Cs, Efemp2, Mmp28, Or2y1e, 4933424G06Rik, Il15, Eepd1, Cep135, Ccdc125, Impa1, Cbx6, Pak6, Crybg3, Spcs3, Tff1, Clip1, Mettl16, Fis1, Nos1ap, Cavin3, Smg7, Krtap4-2, Cep104, Map3k15,
Ppid, Tgfbr2, Lrp8, Ttll11, Rnf208, Mrpl23, Mucl3, Tax1bp3, Mbtps1, Dpp4, Glrx5, Snrpg, Wee1, Ophn1, Zdbf2, Pdcd2l, Ifnb1, Rasa1, Artn, Lipe, Tpm4, Plxna2, Zfp398, Zc4h2, Bbs10,
Plag1, Rbmx2, Nifk, Fzr1, Rab3ip, Asb7, Plxna1, Rnf138, Ciao2b, Gm5148, Ddit3, Kl, Fahd2a, Hrh2, Faap20, Tex53, Chrnb4, Lrrc56, Ctps2, Utp15, Zfp821, Gpalpp1, Cebpg, Slc26a1, Camk1,
Eif3e, Ppia, Mbd4, Pemt, Tecpr2, Lect2, Slc16a11, Nova1, Iws1, Ncf1, Garem2, Kcnb1, Trp53bp1, H2bc9, Gal3st2, Wdr36, Ube3c, Fabp4, Cdca8, Spef1, Scai, Otud6b, Gm11168, Agbl3, Cdkn2c,
Rbbp9, Cpsf4l, Clvs2, Ikzf5, Ube2s, Nhlrc2, Gm28374, Eif3c, Cnnm4, Gramd2a, Fmr1, Mmp8, Mx2, Slc9a8, Mtcl3, Mast2, Sdr16c5, Ro60, Mbnl3, Rnf115, Ttc5, Lhfpl6, Ammecr1l, Pax2, Engase,
Map4k4, Nelfe, Syne4, Sptssb, Esp3, Ppp1r3f, Rab3c, Opn3, Eomes, Tet3, Slc68a1, Myo1g, Epha4, Copb2, Tlx3, Opn4, Ptcd2, Cnot10, Dmac2l, Tango2, Skp1, Ndufb10, Arl15, Canx, Shisa5,
Slc12a4, Zfp382, Anxa2, Cpox, Cab39, Myo18b, Mgat4c, Eno4, Cfap54, Vps54, Pgls, Scaf1, Bmf, Plekha3, Syt13, Adcy7, Krt7, Net1, Gtpbp6, Flywch1, Kifbp, Dop1a, Snx16, Chadl, Srm,
Wdr18, Jmjd1c, Emc8, Vps13c, Cdyl, Atp9a, Galnt18, Cd180, Gfap, Thoc2l, Traj23, Ikbip, Yif1a, Ift81, Dpt, Nhs, Fam110d, Ulk1, Sh2d1b2, Cep126, Nudt22, Gjd4, Pdzd11, Phlpp1, Cwc25,
Lzts1, Col9a1, Nme7, Ckm, Cfap65, Zswim6, Lpgat1, Eci3, S100a4, Tbcd, Vps13d, Smyd4, Ahcyl2, Spop, Eif3a, Cd36, Slc6a6, Trnp1, Cep70, Zfp764l1, E2f1, Glis2, Scfd2, Rufy1, Cnnm2,
Cdc42bpa, Trim68, Ift56, Spata20, Irx1, Cnot3, Ppp2ca, Vill, Vmn2r120, Esr2, Ndufa3, Kras, Pon3, Acadl, Habp4, Gm28539, Fam32a, Cpt1c, Tada2b, Popdc2, Mroh8, Nxt2, Sh3bp4, Sbspon, Zfp800,
Stimate, Ctnnb1, Fam24a, Slc25a40, Slc17a9, Dcaf12l1, Ppp1r42, Rpp40, Otud3, Zfp160, Aff1, Cox5a, Or4k15, Arrdc4, Mdga1, Farsb, Lbhd1, Scaf11, Gm11992, Mpg, Nol10, Nr1h5, Gpr6, Ido2, Tpd52,
Eif4e2, Slc17a7, Hexim1, Arpp21, Nr2f1, Nr5a2, Pwwp3a, Shox2, Cct5, Cntf, Gatad2b, Gm20537, Ccdc146, Ankrd23, Zdhhc2, Sppl3, Ears2, Wbp2, Cacna2d3, Klhl7, Suclg1, Snw1, Tbxas1, Aagab, Kitl,
Zeb2, Srgap1, Nmbr, Gm10549, Vstm5, Pbx1, Rab27a, Lin54, Zfp65, Asb4, Rbmxl1, Col8a2, Tceal1, Pcdhga6, Fam53a, Ak3, Xntrpc, Cdc20b, Psmc3, Scand1, Lipg, Cwc15, Nt5dc3, Man2b2, H6pd,
Mapk3, Senp1, Abhd17c, Meis2, Kpna2, Zfp334, Tmtc3, Siah1b, Tceal9, Rictor, Neurl1a, Tubb6, Nit2, Zbed6, Nanos1, Zc3hav1l, Cox19, Ctsf, Gpr75, Nat8f4, Fbxo44, Chst2, Phospho1, Kdm4c, Rai14,
Pcbp2, Strn3, Zfp532, Ythdf3, Mrpl53, S1pr4, Onecut2, Adamts13, Rnf166, Vcf2, Cox7a2, Sfswap, Ep300, Kcnj4, 1700001O22Rik, Alox12, Eeig2, Grb14, Osbpl1a, Aldh16a1, Edem2, Sptbn4, Isoc2a, Cd2bp2, Cyb5r3,
Btg1, Slc27a6, Hoxd10, Gtf2ird1, Ccdc88a, Add3, Tbca, Ppp2r2a, Timm44, Prex1, Kpna3, Inava, Col2a1, Tbc1d25, Frem3, Cacna1b, Tal2, Tcf15, Gng12, Rsph3b, Tspan1, Cog8, Hyal1, Plat, Gm6658,
Abca5, Slc33a1, Sowaha, Crnkl1, Zmat3, Abca1, Rhoq, Cdc23, Ogn, Rdx, Mcpt8, Renbp, Dok6, Nectin3, Ccdc22, Tor1a, Traf1, Nagk, Igsf9b, Sdc1, Col19a1, Acad8, Klhl22, Nnt, Zfp213,
Abcf3, Fam241b, Polr2d, Apc, Nmnat2, Pacrgl, Ppp1ca, Mphosph10, Cep41, Drc1, Gramd1a, Reep2, Trmt11, Mertk, Rac1, Zfp788, Mrpl4, Snx4, Poglut3, Borcs5, Gemin7, Rfx5, Raet1e, Upf3b, Hmga1,
Nceh1, Saxo2, Fa2h, Naaa, Smarcal1, Depp1, Cdh22, Abhd8, Ckb, Cacna2d1, Grap, Hsf2, Cep63, Parva, Coq3, Gli3, Nudt17, Fip1l1, Cd68, Zswim4, Rnf207, Rnf13, Hsd17b8, Stk16, Tsga10,
Nrip1, Drc8, Zmat2, Rfng, Tmem130, Terf2, Dcn, 4931429L15Rik, Aldh3b1, Tcf3, Med25, Pip5k1a, Slc9a2, Zfp263, Rgma, Nde1, Sdr9c7, Cyth1, Noxo1, Cav1, Sh3rf1, Lrriq3, Nkap, Zfp1007, Rbbp8nl,
Fam149a, Vcl, Zmym3, Rab14, Ubxn11, Nuggc, Nif3l1, Tnpo2, Scn4a, Ptprz1, Rabif, Zfp120, Ube2t, Hmgb2, Nubp1, Seh1l, Pkd2, Ldha, Cdk18, Ktn1, Syne1, Sf3b3, Nsun5, Nr6a1, Dtx4,
Pln, Cacybp, Get3, Tbc1d2b, Snx7, Trmt112, Mtmr2, Hoxd13, Depdc5, Rbm48, Zfp952, Bola1, Ifit3b, Atp1a1, Zfp454, St6galnac3, Emc3, Jmjd7, Syt4, Palb2, Wdr89, Supt3, Msmo1, Zfp53, Ppp4r1,
Mdh1b, Lage3, Rflnb, Lhx9, Pkd1, Matcap1, Smurf1, Cd81, Nudt4, Ctnnd1, Xdh, Fez2, Fbrsl1, Nepn, Trip10, Slc2a8, Ucp1, Fscn1, Slc48a1, Hacd3, Gnb3, Uqcc3, Gcnt4, Epha5, Jmjd6,
Hypk, Tcea3, Neil1, Fam50a, Emcn, Pate1, Vmn1r4, Or6b3, Txnl4b, Jmjd8, Ssbp3, Mtch1, Mrpl40, Atp6v1a, Sec62, Ptp4a1, Sdad1, Tmem141, Olfml3, Wwc2, Gnaz, B3gnt5, Dnaja2, Enpp2, Aff4,
Rufy3, Ush1g, Slf2, Slc30a1, Plk5, Hipk2, Dnhd1, Cerkl, Tmem42, Ankrd11, Prdm9, Zfhx3, Ppp2r3a, Zfp970, Atp4a, Slx4, Col26a1, Prss32, Aggf1, Psg22, Itga9, Idi1, Kif22, Tmem128, Bcan,
Nhlrc1, Trp53rkb, Msl3l2, G6pc3, Dele1, Rnf145, Irak3, Papola, Wdr1, Rhbdd1, Ect2l, Rpsa, Csmd3, Ccdc148, Rnf32, Gm2174, Gm27029, Cthrc1, Casp16, Il3ra, Bend7, Hhatl, Aptx, Eps8l2, Xkr6,
Ankrd9, Nipa2, Phf2, Mageh1, Ros1, Mmp27, Galns, Acvr1b, 4930558K02Rik, Uchl5, Urb2, Ypel3, Nhlh1, Rhod, Tbx18, Mrps16, Rbbp6, Fyn, Col6a5, Gpr137c, Dop1b, Slc4a3, Sucla2, Rnd1, Phc2,
Fndc9, Or4c35, Fam216a, Eif2a, Tha1, Furin, Pate3, Bora, Cop1, Tnks, Nuak1, Plekhj1, Gm3086, Zswim1, Mtif2, Ttc21b, Calhm5, Mfge8, Fermt2, Mtnd2, Tmem169, Jagn1, Hes1, Pcbp3, Zfp385b,
Vrk1, Pias4, Lrrc51, Cdc25a, Trappc4, Vmn2r13, Smg8, Clec12b, Trim30d, Zfas1, Mgmt, Nbr1, Ttc39b, Deaf1, Pip5kl1, Diablo, Ndufa6, Id3, Glul, Marchf9, Upk3a, Clcn7, Pros1, Ift25, Trp73,
Gmds, Nudt12, Efhc1, Trappc14, Ddt, Wnt7b, Fndc7, Ints14, Kcns2, Scgb1a1, Pdgfa, P3h2, Zfp239, Sik2, Itprip, Gprc5b, Uba2, Sugt1, Tgoln1, Aldh6a1, Mocos, Dnmt3b, Lpin3, Gpr21, Dhx32,
Txnrd2, Tprg1l, Hdlbp, Cd82, Hoxd1, Cxcl10, Grin3a, Pkig, C3ar1, Zfp2, Atf7, S100a3, Slc15a1, Slc10a4, Crybb1, Kcnn1, Rps6ka5, Ccnd1, Gfra4, Washc1, Ncapd2, Ndrg4, Asprv1, Gprc5d, Isx,
Ufm1, Myo5a, Zmynd10, Endov, Ripor2, Snorc, Pdgfc, H2ac8, Rnd2, 4930544D05Rik, Ehd3, Nck2, Emp2, Rtbdn, Spink2, Slc2a9, Cbx2, Sardh, Camkk2, Zfp106, Myom3, Nedd4l, Erich6, Tpbg, Tap1,
Eml5, Ccdc192, Trnau1ap, Celsr1, Lrrc27, Cand1, Fam229b, Eif4g3, Tdrd9, Txlna, R3hdm4, Plaat3, Acat1, Nrm, Dusp8, Slamf7, Abca7, Thap12, Vps26c, Rtl9, Ddx18, Rabl3, Naif1, Gpbar1, Gucy1a1,
Adra1b, Slc24a5, Smim13, Drc7, Galnt10, Spin4, Rasgef1a, Rbm4b, Mkx, Zfp141, Hoxa10, Chchd2, Synm, Fdps, Igf2bp3, Arhgdib, Iftap, Abca8b, Ddhd1, Rad9b, Cacna1d, Prpf39, Msantd5f6, Ddit4, Galr3,
Cdc34, Zfand3, Tppp3, Selenow, Ptpn20, Ly75, Purb, Erp27, 4930519G04Rik, Itpa, Timm23, Stx8, Wdr73, Aldh1a7, Kcne2, Foxn3, Adprhl1, Meiosin, Htatsf1, Lmo3, Rsph9, Pdcd7, Atp5f1d, Nadk2, Zdhhc21,
Ptpn18, Tbc1d4, Rhbdl3, Lypla1, Ppfia2, Pianp, Rfx4, Ankrd46, Gcsam, Cers5, Pomt1, Snx30, Anapc5, Hira, Scrn2, Spopl, Dclre1c, Polm, Ggact, Abca9, Cntn4, Tshz3, Zfp93, Atp5mf, H2-K1,
4930519P11Rik, Mknk2, Nptn, Mtpap, Dhcr24, Abhd18, Bbs5, Armcx4, Trim39, Bri3bp, Aamdc, Rasl2-9, Sema3a, Hspa9, Smc4, Clip3, Oxct1, Slc30a6, Nthl1, Npff, Slc38a3, Cdan1, Drc2, Efcab14, Slc60a2c,
Rps23, Gen1, Slirp, C730034F03Rik, Chd1, Mgarp, Kcnk5, Zfp719, Krt13, Ormdl2, Ino80d, B9d1, Ier5l, Serpina1d, Mix23, Rbm12b2, Azin2, Zfp708, 2610008E11Rik, Sspo, Inpp5k, Agpat4, Pcdh12, Pom121l2, Oaz1,
Plxnd1, Polr3gl, Man2a2, Meox1, Pex7, Ube2w, Lrrcc1, Zmym2, Sptbn1, Abcd4, Fgf21, Cdip1, Nr4a2, Rab11fip2, En2, Cxcr4, Hfe, Lrch3, Zswim9, Csnk1g1, Senp7, Mastl, Gm37240, Gxylt2, Spmap2l,
Wnk1, Galk1, Rbfa, Rbl1, Il17rd, Nkain3, Ppp1r15a, Relb, Ptcd3, Ankhd1, Gnao1, Nfs1, Hoxb7, Chpt1, Pdlim1, Ddx47, Snx10, Dcaf6, Mlf1, Egfr, Sell, Def8, Coq7, Asph, Kcnj15,
Birc2, Mcoln2, Hars2, Ehd4, Selenop, Zfp944, Parp2, Ccdc82, Phf19, Plpp5, Fam171a1, Tbpl1, Cwf19l1, Npb, Gpd1, Npr1, Gm10644, Clcn3, Zfx, Mark4, Acd, Ccnh, Lzts3, Slc10a7, Tamm41,
Ska2, Tnrc6c, Cstdc2, St3gal5, Syk, Brpf1, Plscr1l1, Ak6, Slc35f5, 6030498E09Rik, Tex13b, Ranbp9, Morf4l2, Mok, Mcfd2, Coq8a, Fkbp1a, Fam78a, Zdhhc6, Mrpl9, E2f2, Entpd2, Htra1, Prdm14, Dguok,
Epm2aip1, Fem1a, Cast, Sat1, Rrad, Rnf144b, Tcaf2, Tpm1, Mob1a, Hnrnpul1, Gm9958, Tbc1d16, Mars2, Mat2b, Lingo3, Pja2, Gata2, Ccnl2, Tm7sf2, Phf1, Rrp8, Il31ra, Brwd3, Slc6a16, P2ry14,
Zbtb48, Kdsr, Setd5, Ddx41, Bace1, Arid4b, Gorasp1, Gstt1, Ttpa, Gbf1, Angel1, Smc3, Opa3, Pld5, Ccnjl, Plpp3, Timm22, Racgap1, Gsr, Wdr55, Ess2, Syt7, Kat8, Pik3ip1, Pcsk7,
Afg3l1, Qng1, Gxylt1, Yy1, Zfp612, Ndufb4, Ftl1, Apobec4, 4930535I16Rik, Il12b, Fbxo36, Zfp467, Wif1, Pelp1, Art3, Cd72, Tecpr1, Itpripl1, Foxo6, Prc1, Serpine2, Elk3, Arl1, Coq10b, Serpinc1,
Ccdc40, Dnaaf3, Trp53inp2, Wdr6, Rps6kb1, Grn, Golph3, Zfpl1, Lrpprc, Nrarp, Fbxw9, Dcaf10, Mnd1, Snrnp27, Srsf7, Otulin, Gstm5, Mre11a, A630023A22Rik, Zswim8, Hopx, Lbx2, Camk1d, Tll1, Svip,
Impdh2, Ssmem1, Mocs1, Mob3a, Gm5444, Sclt1, Otulinl, Cdh5, Eme2, Anks3, Sema6b, Slc35b3, Ror1, Pltp, Rps29, Clec2d, Usp12, Spg21, Mybpc3, Vps53, Eif2b5, Morn3, Micu2, Ap5z1, Bicd1,
Ca14, 3110001I22Rik, Trap1, Rab4b, Far1, Ccnb2, Nrtn, Nedd8, Ndor1, Cnga3, Mctp2, 3110070M22Rik, Rgs6, Rasl12, Pex13, Vangl2, AU040320, Gpatch3, Prmt3, Bsnd, Myh6, Aatf, Mical2, Slc1a2, Dlgap1,
Traip, Phpt1, Slc39a1, Prrg3, Lysmd2, Ndufa12, Ikzf2, Fcgrt, H2ac10, Ccl7, Tle1, Acot2, Sez6, Catspere2, Nop10, Marchf6, Pex11b, Skic8, Catsperg1, Sc5d, Rilpl1, Ddost, Rexo1, Plk2, Ip6k2,
Txndc5, Plpbp, Fbxo39, Zfyve1, Mccc1, Eif3f, Lypd6, Gpr35, Cdk2ap1, Taf1, Rmnd5a, Zfp354a, Pcbd2, Polr3b, Lyzl1, Nanp, Map3k8, Nog, Mtnd4, Rhpn2, Krtap4-7, Fam228b, Tmub2, Otx1, Zfp668,
Selenot, Gm11175, Dpf3, Nfya, Sdc3, B230217C12Rik, Trim17, Vars2, Heatr3, Cenpe, Tsc22d4, Acat3, Rap1b, Mrnip, Cacna1c, Unc119b, Ndufaf4, Chchd6, Best1, Gsto2, Ttc17, Scn3a, Kif16b, Tmc3, Son,
Mbd2, Kcnk12, B3glct, Nkx2-9, Prpf4, Igfbp4, Gria2, Fastk, Rin2, Rfwd3, Spns3, Rnf111, Id2, Ccbe1, Rhno1, Pde1c, Zfp598, Lefty1, Adamts2, Dnajc3, Fnip2, Ercc6l, Rhbdd3, Edem1, Asb16,
Pjvk, H2ac23, Klc4, Ttc23, Caap1, Pank3, Hexb, Magi3, Hif1an, 1700010I14Rik, Ints11, Fcgr3, Agap1, Cox6a1, Cry1, Catsper4, Bbc3, Sipa1, Rnf181, Nsa2, Pllp, Kcnc1, Mrpl17, Rpl6, Polb,
Gja1, Cib1, Ccdc3, Mapkapk2, Ggh, Adss1, Rfx7, Gata3os, Ctdnep1, Vps25, Kdelr1, Adcy10, Capn5, Spsb3, Cul9, Tmem175, Pnma1, Vta1, D930048N14Rik, Lrrc45, Tesk1, Prkaa2, Blvra, Ephb2, 2310057M21Rik,
Clk2, Tmbim4, Afap1, Mrpl36, Afg1l, Tdrd3, Ttk, Ext2, Pdss2, Cep19, Yrdc, Inpp5e, Casp3, Iigp1, Htr1a, Col25a1, Apba1, Itga1, Scn5a, Cep57l1, Pald1, Limd1, Arhgef9, Zfyve27, Cers6,
Zfp267, Rps19, Spa17, Hivep2, Prim1, Ndufa5, Epha10, Sdf4, Eif4a2, Klhl4, Map2k7, Gp5, Pea15a, Trbv15, Urm1, Tmem205, Sacm1l, Nkx2-1, Rhot2, Acadsb, Mrps11, Rnf213, Ctdsp1, Asic5, Lyar,
Lama1, Amotl1, Wsb2, Rtn1, Ccdc39, Pdcd6, Them4, Cdc42bpb, Clptm1, Mettl27, Ccdc91, Rgs17, Cldn12, Kifc5b, Gm20458, Rai1, Sqle, Gm2a, Thrb, Ccdc121, Tnip1, Ptgs2, Ppm1d, Mff, Eda,
Cfap61, Fli1, Igfl3, Dym, Slc18a1, Eml3, Slfn9, Cdt1, Cuedc2, Twnk, Nemp2, Slc20a1, Pla1a, Nxph1, L3mbtl3, Hs3st5, Nampt, Gm9949, Pgap1, Shc3, Lrrc8a, Ca5a, Kcnb2, Mis12, Traj59,
Dda1, Ppp1r2, Ap1s3, Acot10, Pbrm1, Ca5b, Gm10722, Faf2, Gatad2a, Gga3, Iffo1, Mfsd8, Thumpd3, Shroom2, Kat6a, Leprot, Ifit1bl1, Jakmip3, Idnk, Inpp1, Senp6, Pcid2, Rbm42, Abraxas1, Lrit1,
Gpr85, Cenpw, Aars2, Zfp692, Plch1, Fubp3, Pgm3, Dnaaf10, Poc1a, Sec63, Ube2e3, Parp4, Rtkn, Herc4, Spink14, Ccdc13, Dhx29, Arl6ip1, Tead3, Pop7, Atg4d, Tdp2, Virma, Syt15, Adcyap1,
Tube1, Slc35f2, Hspa4l, Zfp935, Slc39a5, Slc7a6os, Rcc2, Paox, Mdh2, Camk2b, Penk, Cntnap4, Slc25a15, Dlk1, Pced1b, Exd1, Snx24, A930002H24Rik, Cnot6l, Sdr42e1, Asb12, Rab7b, Lmo1, Creb3l2, G2e3,
Ptbp1, Phf14, Tmem18, Spast, Plpp4, Taf6l, Zfp511, Gpr157, H3c2, Cnrip1, Cda, Parp6, Loxl4, Gatd3a, Lamc2, Gm43720, Hoxc5, Gls, Tra2a, Rab6a, Dnajc4, Ifi27, Map3k1, Ahrr, Arhgef18,
Entpd5, Kcnip1, Mtf1, Plekhh1, Vps36, Pip4k2b, Tnfrsf22, Hmgcll1, Tmem209, Wdr11, Lurap1, Gpnmb, Rev3l, Prkaa1, Kat5, Pdpr, Plekhb2, Trmt10c, Epha2, Psmb9, Trpm4, Clca3a2, Krtcap3, Pdk4, Stk36,
Smdt1, Pigp, Ankrd6, Ppp1r15b, Matr3, Mphosph6, Faap100, Rab30, Csk, Borcs7, Mfap1a, Atp6ap1l, Hoatz, C2cd4b, Nopchap1, Slc6a8, Usp5, Larp4, Tyms, Stab2, Mapre3, Clec4a1, L3hypdh, Zfyve9, Cldn20,
Ptp4a2, Trmt2a, Fgd1, Ccna1, Atr, Heca, Nbas, Cct8, Elf5, Tmem218, Tcf21, Bbs1, 6430548M08Rik, Dnajc24, Zfp809, Scoc, Pin4, Gas7, Dhrs3, Zfp747l1, Glmn, Cemip, Gtf2b, Kif3c, Fdx1,
Slc25a5, Ezr, Serpina5, Bex6, Atf6, Zbtb39, Fads1, Dagla, Pacs1, Tcta, Preb, Batf2, Zfp790, Gm49486, Stum, Tuba1b, Tm4sf5, Snhg11, Mfsd1, Gpr174, Srr, Pdzd7, Flrt3, Cep290, Bud13,
Ralgps2, Nkx2-3, Atp6v0a4, Ggcx, Ubp1, Rab29, Trim32, Agk, Avil, Tent5c, Ofd1, Coq6, Katnip, Slc46a3, Usp21, Spart, Tmed9, Otof, Rnf4, Btaf1, Rapgef4, Lsm2, Rfx1, Pla2g4e, Eif6,
Dst, Ssxb13, Lrrc4c, Vps29, Emg1, Castor2, Sdf2l1, Gopc, Pabpc1, Cfap97, Mad2l2, Sgcb, Mei4, Gtf2i, Kif3b, Myh14, Zfp69, Sap30, Abl2, Slc23a2, Nxpe2, Kbtbd11, Lyplal1, Psapl1, Zranb1,
Smyd1, Tnfrsf17, Srsf5, Vtn, Dgkq, Zfp493, Smarca4, 9530068E07Rik, Gab3, Sned1, Triobp, Kansl1, Lhx4, Kcnk6, Slc17a5, Gid8, Eml6, Syndig1, Cisd3, Pdcd11, Paip1, Eif4e, Tmem200b, Col6a2, Rpl32,
Epcam, Nbea, Nol7, Atraid, Ostm1, Commd9, Atg2b, Mnt, Vwa3a, Mr1, Ift70b, Gm16253, Oga, Cd24a, Ube2g2, Podxl2, Pcare, Mosmo, Calr4, Tpk1, Hint1, Lck, Inafm2, Parp3, Atpaf1,
Nexmif, Ncf4, Map2, Angel2, Glce, Pcdh7, Dpm1, Asb17, Bbs4, Mapkap1, Nme2, Dyrk2, Mapda, Spock3, Shisa3, Pcm1, Ghitm, Lmbr1, Ntrk2, Shbg, Taf12, Elp2, Lrrc18, Sarnp, Taf1c,
Dgkh, Cd99l2, Slc5a3, Edc4, Rad1, Gsg1l, Thoc1, Prickle4, Epb41l3, Pdzd8, Midn, Pex16, Taf1a, Sh3d19, Srsf2, Bud31, Pde4c, Ccser2, Sfr1, Chkb, Cc2d1a, Mrpl22, Klhdc4, Ncbp2as2, Ercc2,
Zbp1, Nek5, Nabp1, Wdr93, Sec13, Upk3bl, Stox2, Pcx, Recql4, Vps13a, Nobox, F8a, Itgb8, Map3k20, Mab21l3, Taf15, Zfp950, Daglb, Eif5, Mgat2, Zfp831, Dusp1, Ap5m1, Zfp687, Zmym1,
Ptprd, Tmem109, Tbc1d7, Vps16, Mpzl1, Dck, Irf5, Ciart, M6pr, Syndig1l, Wdr13, Ercc1, Chn2, Zfp937, Ctnna3, Cox7b, Ubr7, Zbtb46, Phactr3, Tedc1, Slitrk6, Brap, 2310033P09Rik, Smo, Rnf169,
Rp9, Lacc1, Calm3, Klhl12, Tpst1, Mettl5, Zfp770, Sectm1b, Grtp1, Rsl24d1, Spmip10, Fastkd3, Ccdc138, Mettl3, Bcs1l, Col4a3, Kcnt1, Evc, Rnf217, Lpar1, Snapc4, Fgf15, Rdh11, Arsa, Tspan3,
Trpc5os, Robo3, Cnn2, Egln2, Myh10, Auts2, Alg1, Churc1, Arhgef39, Cuedc1, Tbp, Sdhaf4, Hand2, Polr1h, Srp9, Pold4, Il27ra, F2rl1, Pmaip1, Snx21, Orc2, Ptpn9, Gdf9, Uso1, Dlst,
Bhlha15, Vma12, Cpeb4, Ndufaf2, Cct7, Ascl4, Kdm3b, 5730596B20Rik, Micall2, Ormdl1, 1500011B03Rik, Smad7, Rbp7, Gm5141, Rasd2, Rrp1b, Ran, Zfp938, Nek4, Cdh18, Steap4, Atf2, Gm15446, Hgsnat, Helb,
Pafah2, She, Tent5b, Cpb1, Ccn5, Zfr, Timm50, Enpp3, Aif1l, Pdk3, Reep5, Cnot1, Tmem131, Txnl4a, Skida1, Foxc1, Tpm3, Arl3, Lrig3, Frs3, Rrs1, Gm6899, Gm28047, Pom121, Aldh18a1,
Ptprj, Arl2bp, Csde1, Cchcr1, Khdrbs2, Scd4, Sms, Lamp5, 2010315B03Rik, Tmem100, Tmem248, Impdh1, Arf6, Mier1, Tmem200c, Dock6, Gm8206, Tsnax, Grip1, Ubxn2a, Egln1, Mthfs, Igsf11, Zfp628, Tcof1,
Notum, Ckap2, Fsip1, R3hcc1, Pgpep1l, Zfp995, Tfpi, Sumf1, Ephx1, Ruvbl1, Ift140, Nop16, Or13c7, Tmem70, Atp6v1g1, Myo1f, Rad54l2, Nup107, Zscan2, Zbtb25, A830005F24Rik, Adamtsl4, Rnf43, Tusc1, Cpe,
Usp19, Igf1, 9030612E09Rik, Ppip5k1, Stxbp4, Ext1, Maf, Zfp1006, Phykpl, Gm21974, Dysf, Afp, Creld2, Cnot2, Prrc1, Relt, Ube2v1, Gpn1, Ap4b1, Fra10ac1, Msn, Gm21981, Ube2f, Gscdt, Klf3,
Cytip, Cfap74, Zfp994, Sec14l1, Mon2, Ddrgk1, Pip5k1c, Atxn7, Snupn, Tbl3, Cpvl, Tuft1, C2cd2l, Fgf13, Prtn3, Phb1, Fbll1, Kpnb1, Xtbd1, Ldhb, Sipa1l2, Gm10985, Apbb1, Fbxl20, Rraga,
Itm2b, Pes1, Slc25a38, Med13l, Adarb1, Klhl9, Helz2, Map3k9, Zfp462, Gm17535, Adprh, Ywhaq, Hars1, Afap1l2, Tfec, Ankrd53, Yars1, Tmtc4, Ovca2, 9430015G10Rik, Ipo13, Tmem184c, Mrpl3, Polh, Fbxo25,
Surf2, Cfap45, Gm42906, Sim1, Eprs1, Kyat1, Frmd4a, Ptpro, Il4i1, Ptbp3, Rab2b, Tbce, Nat10, Sncb, Rps27, Qprt, Nsun6, Pigyl, Ptov1, Ncoa6, Nr2f2, Wdr12, Fer, Kdm1a, Serpina3b,
Fto, Ninj2, Gm20715, Igsf6, Elavl2, Shfl, Tmem87a, Dusp29, Trmt9b, Cnnm3, Adat1, Neu2, Gfod2, Tmem223, Dennd2c, Ttc7, Gng8, Sec61g, Tap2, Rnf157, Plpp7, Mtrf1l, Kdm1b, Megf9, Bad,
Sema7a, Il15ra, Zfp503, Tirap, Poc1b, Hoxb13, Ccdc30, Mms19, Brat1, Cdc123, Ccl3, Slc29a4, Klk6, Spag1, Taf9b, 2810408A11Rik, Kctd6, Map1s, Actr8, Otud7b, Gstm4, Pheta2, Atosa, Cd80, Gm9,
Mettl8, Ly86, Max, Dmac1, Stmn1, Wdr25, Prdm4, Scd1, Tsc22d1, Rbl2, Tspyl3, Col7a1, Syt17, Prim2, Hoxb2, Plod2, Eef1e1, Ubash3b, Fdft1, Hook3, Nlk, B3galt2, Pfdn1, 2700049A03Rik, Psmg2,
Vsig10, Pcna, Zdhhc24, Irs2, Incenp, Aanat, Rwdd4a, Slc4a7, Cdin1, Myoz1, 6030469F06Rik, Gm17428, Rpl13, Ddx46, Tigd3, Tprkb, Lcor, Spmip7, Alg5, Mzf1, Rabl6, Casq1, Dapk3, Ripk1, Snrk,
H2ac22, Top3b, Capn10, Ccdc149, Lif, Myl2, Gins3, Timm29, Ap1ar, Dcaf12, Kcnma1, Pip5k1b, Zbtb24, Slc22a4, Mpp4, Mrm2, Pdcl3, Sipa1l3, Tshz2, Ttc34, Gabrd, Zfp787, Cep89, Ddx43, Szrd1,
Flcn, Ybx3, Gm11037, Hells, Lfng, Atp5po, Gan, Wwtr1, Glra1, Rgs14, Gpr83, Slc39a14, Gmfg, Cfap57, Ttc28, Rab11fip1, Muc5b, Narf, Zfp358, U2af1, Tdg, Gmcl1, Gm28778, Zfp229, Kcnn2,
Ubxn7, Gne, Pcdhac1, Slc2a1, Ak5, Ehmt2, Copa, Lrrc3b, Lynx1, Map4k2, Socs5, Tbcb, Dchs2, Mstn, Lsm1, Ankrd33b, Naa16, Atf5, Or5bw2, Eif4enif1, Lemd3, Yjefn3, Ifi211, Galnt11, Ffar3,
Aldh3b2, Top2a, Slc25a39, Usp4, Hoxd3, Rmnd1, H2-M10.2, Efcab6, Fam234b, Rangrf, Epn2, Gprasp3, Etfdh, Col4a4, Slc16a1, Cdc42se1, Cecr2, Itpr1, Arsg, Slbp, Gbp4, Ciita, Lrrc39, Snai3, B230307C23Rik,
Srrt, Ago3, Gas2, Rere, Nomo1, Calm1, Hoxd12, Zfp629, Prrc2c, Nelfcd, Ifi47, Polr1c, Fam81a, Adamtsl3, Tmem126a, Arhgap28, Tti1, Gm20390, Cyth2, Mri1, Galnt17, Rnf19b, Prepl, Tdo2, Coro7,
Cnot11, Tmem160, Aicda, Wars1, Tnn, Frem1, Polr1f, Hp1bp3, Pigt, Stk10, Rmdn1, Tns4, Traj22, Sirt7, Hjurp, Gpr146, Hsd17b14, Rabgef1, Ptprf, Ppm1m, Ercc3, Gm17606, Arhgef10l, Psmb8, Hsd17b3,
Tstd1, Galnt9, Letm1, Fam107b, Unk, Sp9, Cdhr4, Nt5c3b, Gstm2, Rbm6, Mgat3, Ddx55, Krt33a, Ifi207, Cdk2ap2, Ankmy1, Asxl1, Tnrc6b, Slc38a9, Cog5, Tnfaip3, Manbal, Pdk1, Dcun1d1, Rhcg,
Eloa, Gstz1, Ranbp1, Dock3, Pcmtd1, Phactr2, Suox, Rnf170, Niban1, Ell3, Or5b122, Mvp, Nae1, Trim54, Pja1, Pigh, Pcdhgc3, Cry2, Slc75a1, Dhdds, Klhdc8b, Stoml1, Pitpnm3, Ndufc1, Slc8a2,
Golga2, Dcdc2c, Heyl, Lzic, Ythdf1, Pih1d2, Mtfr1, Wdr82, Ift88, Ppif, Wdr74, Snx29, Maged2, Mrap2, Lrrc42, Ttc39d, Ncoa4, Rwdd2a, Mms22l, Insr, Garin5a, L3mbtl2, Spats2l, Ier3, Yipf2,
Ism1, Sobp, Chrna3, Adam33, 4930564D02Rik, Perm1, Ptpn22, P2ry6, Gga2, Blvrb, Krtap1-5, Ero1a, Ss18, Sec14l5, Dnmt1, Serpinb6b, Rnaset2a, Slc35a4, Prelid3a, Rnf128, Zfp383, Smarcad1, Zbtb47, Pias2, E4f1,
Xylt1, Ypel5, Erc1, Pdxk, Prkca, Pdcd2, Sugct, Zc3h14, Ythdc1, Me2, Shcbp1l, Micu1, Rpl36a, Gtf3c2, Ddx23, Tceal7, Myoz2, Fbxo30, Ncoa2, Hps1, Snx25, Stag2, Spta1, Zfp273, Derl1,
Traf6, Thra, Rnf216, Bcl11a, Rps27a, Cep164, Paqr6, Tafa2, Hhex, Bhlhe41, Psmd5, Ifi204, Clca3a1, Marveld3, Ssu72, Samd5, Ccrl2, Zic3, Il1r2, Upb1, Spring1, Gmpr, Pate2, Thada, Nectin1,
Kdelr2, Cdk9, Bbof1, Tmem39b, Rbm41, Samd8, Prkar1a, Slc19a2, Rtn4r, Itgb7, Areg, Mtor, Psd4, Wipf1, Rab26, Sbf1, 4930522L14Rik, Tubg2, Ell, Wnt5a, Srrm1, Sec22b, Zfp423, Arhgap42, Mylk,
Anapc7, Bysl, Dtd2, Zfp109, Oas1h, Pdzrn3, Cpa2, Fam53b, Mrpl1, Insig1, Anxa8, Cish, Aar2, Phtf2, Qtrt1, Poldip2, Dnajc14, Slc60a1, Vwa5b2, Tle2, Tmem258, Bcr, Lhx3, Cdh23, Rp2,
Cplx3, Etfa, Mecom, Exosc3, Ndufs3, Ttc39c, Usf3, Jak3, Slc25a14, Tent5d, Exosc9, Actr6, Mrps21, Wdr45, Magoh, Psmd14, Naa20, Cabin1, Pofut2, Hyal5, G3bp2, Snap29, Esf1, Tmx2, Sall3,
Mc3r, Lgalsl, Mrpl12, Smndc1, Hacd4, Sp4, Gm21992, Fads3, Rwdd1, Xpr1, Pax5, Slc10a6, Cyb5rl, Ccdc33, Nup85, Psme4, Eef1akmt4, Slc4a11, Ntn3, Cog7, Chst11, Dglucy, Sfrp5, Pim2, Gpn3,
Gm29394, Was, Acad9, B3gnt2, Itfg2, Gpr34, Mta3, Npsr1, Zfp518a, Ephx2, Hpcal4, Ltbp4, Dnajb6, Prkci, Nemp1, Cntnap5b, Prss36, Sowahb, Kirrel2, Ypel1, Slc31a2, Uba7, Nfkbil1, Drd1, Nmi,
Vash2, Sox1, Ece1, Mtmr9, Psmd8, Apold1, Aspscr1, Tmc8, Kcnn3, Zfp516, Jpt1, Ephb4, Clic3, Prkd1, Ppp1r1b, Nkiras2, Wdtc1, Acbd7, Tfcp2l1, Ndufa11, Ywhag, Ifngr1, Large2, Nphp4, Rab22a,
Or4d2b, Csnk1g3, A930003A15Rik, Carns1, Rplp1, Git1, Med26, Stat5a, Cacna1a, Pdlim5, Cask, Stom, Uqcrq, Efr3b, Chmp2b, Kcnt2, Tm2d3, Pttg1, Telo2, Lrrfip1, Glo1, Dapp1, Hltf, Ccng1, Cd1d1,
Lta4h, Clint1, Chrac1, Pkn1, Aph1a, Ndrg3, Imp3, Itga5, Rasa3, Olfml2b, Lhfpl7, Ddc, Bclaf3, Zbtb16, Gtpbp2, Trpm5, Arfrp1, Zfp266, Smarcb1, Nxt1, Klhl31, Mpzl2, Ablim2, Osgin2, Tvp23b,
Fbxl18, Lingo2, Gclm, Arhgef28, Iqsec2, Smco1, Tor2a, Cnih3, Or8g4, Myl12a, Idh3g, Zup1, Nsl1, Tnk2, Klhl18, Lyrm4, Arpc2, Ddit4l, Mrps33, Cip2a, Crb2, Sertad3, Dus4l, Tmem171, Amz2,
Nipbl, Pms1, Fbxl4, Zfp40, Pdia3, Tshz1, Coro1c, Wrnip1, Nrgn, Mpnd, Klf7, Nat9, 9330161L09Rik, Col28a1, Ndufa13, Mgst3, Spag5, Cd2ap, Gm10840, Scn7a, Nvl, Rpl23a, Cnr1, Entr1, Appl1,
Fam171a2, Picalm, Arrb1, Lcmt2, Rogdi, Socs1, Gnat2, Tfap2c, Ccn4, Magt1, Zkscan6, Perp, Map10, Nt5c3, Cux1, Gsdma2, Arhgap5, Snip1, Arl6ip5, Ahctf1, Galnt4, Dynlt1, Ntf5, Dnajc8, Fras1,
Npepl1, Pcdhga10, Atad2b, Aprt, Letm2, P4htm, Tmem191, Sema4d, Psmb6, Rprd1b, Phex, Actn4, Ipo5, Baz2b, Fbln5, Gm42878, Aplp2, Uimc1, Lrrc1, Vdac2, Gtf2h4, Yod1, Dcaf17, Phyhipl, Trim3,
Nap1l3, Grpel2, Ccn2, Sars2, Septin8, Atad2, Fdxacb1, Mmachc, Zdhhc8, Tdp1, Apeh, Prmt6, Rai2, Nipal2, Ccdc117, Akna, Smarce1, Ank3, Smap1, Cyp2j6, Dnm2, Cops6, Mustn1, Zfp667, Gm8281,
Lss, Gm21983, Ppm1a, Styk1, Exoc2, Snrnp48, Nip7, Vmp1, Sfrp1, Fuca1, Arhgef17, Ehmt1, Atxn1, Acsl6, Cmip, Fhod3, Ap3m1, Nudt5, Fhl2, Mapt, Rab24, Mkln1, Tamalin, E2f8, N4bp3,
Hsdl1, Zfp326, Tbc1d22a, Gck, Ado, Camk2n2, Ddx51, Nppb, Bltp1, Oard1, St6galnac6, Rftn2, Zfp874b, Etv3, Gap43, Myorg, Mtx3, Maco1, Atf3, D3Ertd751e, Bckdk, Tomm5, Grep1, Pars2, Rtl8c,
Bsg, Eif4ebp2, Srd5a1, Abtb2, Gm9776, Mapk8ip2, Thtpa, Psmb5, Gm28041, Mpped2, Serinc1, Tmem237, Miip, A730061H03Rik, Timmdc1, Mrps18a, Fyttd1, Tspan33, Gpr156, Hyal3, Hoxa7, Map1lc3a, Pou3f2, Fign, Gtf3c5,
Cars1, Lcn9, Hmgcs1, Larp7, Hmgn2, Cenpc1, Rec8, Edf1, Rbm45, Gnl2, Brdt, Rhov, Dennd5a, Serpina3m, Klhdc10, Ecm1, Pfkfb2, Rap2c, Usp6nl, Npdc1, Tmem184a, Bcl7a, Marf1, Bcl7b, Pcyt1a,
Ccp110, Strap, Zfp638, Rab36, Nox1, Col4a5, Xrcc5, Tek, Gm28557, Shank3, Acot6, Tcim, Tyr, Gnl3l, Twsg1, Fam227b, Adgra3, Myof, Fam163a, Polr2g, Uqcrb, Mrps10, Or1ad1, Ifnar1, Hspg2,
Dzank1, Nipsnap2, Aldh4a1, Or2b11, Imp4, Adcy3, Nr1h2, Rala, Rtl6, Nrxn2, Rap1a, Zmat5, Sco2, Tkt, Mier2, Or10ak9, Pla2g6, Wnt2b, Ncam2, Prkg2, Gcat, Kti12, Htra2, Nup50, Gm9955,
Ryr3, Psmd3, Cdc42ep1, Lyzl6, Myocd, Zfp960, Aadat, Atg9b, Cct3, Upk3b, Nudt8, Swap70, Fam186a, E2f7, Cyb5r1, Hoxc6, Rab9, Malt1, Bcap29, Crkl, Adra1d, Zeb1, Bcat1, Dctn5, Ubap1l,
Mtus2, Lrrc2, BC025920, Rcn2, Ggps1, Poln, Cacnb2, Dcbld2, Notch4, Slc25a30, C130032M10Rik, Stard3, Eif3g, Kcng1, Ogdh, Mrps2, Sh2b3, Pnpla3, Katnb1, Adgrb3, Tnfaip1, Zfp456, Lgi4, Toe1, Zfp182,
Prpf19, Ankrd13b, Prorp, Tnnt1, Tsr2, Zfp9, Msl2, Vps26a, Fes, Sema3f, Klhl38, Dnah11, Sipa1l1, Nhp2, Rbms1, Evl, Rbm28, Fem1c, Tgfb1, Ttbk2, Lamc3, Hcn1, Tcf24, Eaf2, Cd302,
Mrps6, Hdac4, Tstd3, Hmgxb3, Rpusd1, Asb3, Plce1, Elmo3, Rb1, Tmem170, Gnai1, Igfbp5, Morn1, Ppwd1, Glb1, Scgb1c1, Ccdc57, Zrsr2, Acot9, Bcas3, Smim19, Slc31a1, Col6a1, Cables1, Dtna,
Phip, Eif2d, Rbm43, Zfp704, Hspa12a, Pkp3, Get4, Tnpo1, Atosb, Stx6, Clspn, Wbp11, Sgcg, Slc25a23, Tab2, Ap5s1, Vxn, Map2k6, Gm20708, Grpel1, Mllt11, Otos, Baiap2, Pitrm1, Hoxd4,
Gabre, Lemd2, Gm42791, Sec22c, Rad51ap2, Caskin2, S1pr1, Lsr, Fam98b, Prcp, C1qtnf6, Atg4a, Ctdspl, Rmi1, Eif3h, Gpr137b, A630095N17Rik, Bean1, Gtf3a, Or2d3, Card19, Hmgcs2, Nrbp2, Syn3, Slc72a1,
Akr1a1, Ifit1bl2, Ddx19a, Ntpcr, Rpl7a, Zfp319, Dync1i2, Lrrc10b, Ppib, Znrf1, Rgs7, Dnajc11, Gpsm3, Taf10, Entrep2, Sbk1, Morc1, Arpin, Zfp119b, Nhsl2, Snu13, Tjp3, Ccdc85b, Ctu1, Pi4ka,
Lrig1, Bptf, Gm4841, Pde3b, Gm11214, Stpg2, Zfp712, Snx17, Cdk17, Ecscr, Dnajb9, Osbpl7, Asb13, Ctsk, 4930555F03Rik, Arid3a, Slc35f4, Commd3, Egr3, Adat3, Hnrnpd, Fbxl15, Rcn1, Cpsf1, Copg2,
B4galnt3, Dpep2, Usp16, Tex26, Kmt5a, Tm2d1, Psat1, Ppp6r1, Tenm2, Gja4, Trip11, Gpr135, Gnai3, Stk4, Mrpl54, Safb2, Rigi, Tmem41a, Zfp874a, Insm1, Lrrtm3, Atp11a, Rpl34, Brk1, Ankrd13c,
Klhl21, Wdpcp, Polr2j, Ankrd10, Gpr173, Diras2, Slc41a3, Unc13a, Pex5, Isoc1, Zfp329, Marcks, Yeats2, Pkia, Zcchc2, Bach2, Rnh1, Rara, Nol6, Sp7, Ppef1, Rps24, Arf3, Abca2, Ddhd2,
Kntc1, Ralbp1, Pld6, Tmem243, Zfp945, Rab3a, Zfp976, Nup62cl, Gpc6, Lox, Vps37a, Lmtk2, Qki, Scel, Vpreb1a, Slc5a6, Etf1, Gpr3, Tbx20, Sypl1, Gdap1, Rgs9bp, Poli, Tspan14, Gm17324
